increased bone mineral density of lumbar vertebrae
Mus musculus, Mouse Genome Informatics, Mammalian Phenotype annotations of single-gene genotypes

elevation in the quantitative measurement value of mineral content of bone in any of the bony segments of the spine located anterior to the sacral vertebrae and posterior to the thoracic vertebrae

Identifier: MP:0021191
Synonyms: increased BMD of lumbar vertebrae; increased lumbar vertebrae bone mineral density
Parent terms: is a abnormal lumbar vertebrae morphology; is a increased bone mineral density of presacral vertebrae

Genes whose perturbation gives this phenotype (5):
- Pyy (peptide YY): Pyy<tm1(cre)Hhzg>/Pyy<tm1(cre)Hhzg> PMID:22792209
- Rab33b (RAB33B, member RAS oncogene family): Rab33b<em1Rmr>/Rab33b<+> PMID:37359363
- Sost (sclerostin): Sost<tm1Dgen>/Sost<tm1Dgen> PMID:19594304; Sost<tm1(KOMP)Vlcg>/Sost<tm1(KOMP)Vlcg> PMID:20952383
- Spp1 (secreted phosphoprotein 1): Spp1<tm1Rit>/Spp1<tm1Rit> PMID:16939396
- Tm4sf19 (transmembrane 4 L six family member 19): Tm4sf19<em1Sjkm>/Tm4sf19<em1Sjkm> PMID:38016540; Tm4sf19<em2Sjkm>/Tm4sf19<em2Sjkm> PMID:38016540
